# E2F1 (E2F transcription factor 1)

Organism: Homo sapiens
Source: ChEA3 tissue library, ovary
Content: genes co-expressed with the factor in samples of this tissue

Co-expressed genes (300):
XRCC3, TPRN, ZGPAT, PPP6R1, AC002985.3, POLR2J4, TRADD, RP11-542C16.2, MAP3K11, PHLDB3, RP11-261C10.7, FAM186B, RP11-12M9.3, PPP1R26P4, CHRNA3, RP11-30M20.1, RP11-545A16.3, FAM222A, AC017104.4, ABCD1P4, DUX4L34, FAM234A, TPT1P12, H2BC16P, LTO1,
E2F4, LMAN1L, RP11-74E24.2, RP11-528A10.1, NEU2, AC079781.8, CEACAMP11, KCNK16, RP11-96L14.8, DNM1P30, IPPKP1, RP11-475I24.7, GS1-388B5.4, RP11-497J7.2, RPS4XP4, RP1-20N18.4, RP11-349A22.2, RPL19P20, OR4K3, OR8A2P, SPMIP9, OR11Q1P, CAPN15, RABEPKP1, PES1P1,
CTRB2, OPN1MW, AP1B1, CTD-2550O8.7, OR5L1, PSMC1P6, RP11-440I14.4, MTCYBP11, HEXIM1, RBPMS2P1, KRT19P3, DLGAP4, RP11-640N20.6, EIF4BP8, ZFPM1, TSGA10IP, RP11-356O24.1, CENPB, FZR1, MRPL9P1, MTCO1P54, RP4-614C10.5, ASS1P4, ANKRD54P1, BNIP3P20,
RP4-791K14.2, ARL2BPP3, AC125238.3, METRNL, GRIN1, ABC7-481722F1.1, IGSF21, FCER2, OR6N1, RP11-1166P10.6, ACP7, RP11-298C3.2, MAPK8IP2, RP11-345J4.3, AC020983.5, HOXC4, MXD3, FKBP4P7, RCC2P5, SLC25A1P3, AC004899.3, CACNG2, PABPC1P13, RP11-390K5.1, RP11-529H20.3,
PCGF6, NAA10, DAGLA, ARHGAP36, RP11-109P14.2, TMEM74B, LRIT2, BRINP1, IGKV1D-12, ZBTB4, ERICH4, RP11-434I12.5, A4GALT, RP11-402P6.9, TAF6L, MICOS10-NBL1, NACA2, IQCE, HSDL1, HSFX2, RPL26P19, RP11-292B8.2, PSAT1P4, OR4A21P, PLA2G12AP1,
RP5-988G15.1, TUBBP6, LPAR5, RP11-552J9.14, TSPY5P, CEP131, HSPB9, IL40, YBX1P4, RP11-820K3.2, BOP1, AC000077.2, KRT80, SART1, NCAPH2, TMEM191B, RNF113B, UBE2QL1, RP11-167N4.5, ADH5P3, BCAT2, AMZ2P1, AC090283.3, RP11-347C12.3, AC068491.3,
PKD2, CD320, CACTIN, MBD3, TIGD3, TRIM26, RPL7P22, RP11-164C12.1, AC064836.3, OGFOD3, FTLP10, RAB15, HAND2, TMEM161A, SIRT6, MYBL2, MAPK14, KLK2, MRPL10, GS1-590J6.2, PLN, EPN1, UNGP3, OR1F12P, RP11-81A22.5,
SLC25A44, FBXO46, RP11-214N16.2, LARP1BP2, FANCA, TRIM56, ARID5A, PROKR1, TMBIM7P, TRGV9, EIF4A2P5, PPARGC1B, NLK, HOXC6, CDH26, ZKSCAN7, CCDC137, TOP3A, KLF16, AC136289.1, SAPCD1, CTB-60B18.23, CNPY4, NCLN, CH17-60O17.7,
NARS1P2, ALOXE3, FAM24A, PPFIBP2, RP11-76E16.2, RBM8B, NOC2L, C5AR2, SKOR1, LMNA, CPLX1, PSMG1, ATAD3A, INCENP, PPAN, DNAAF6, CAMK2B, ANP32A, GFER, IQSEC3, LMF2, NME3, UBR7, TEDC1, WDR18,
PKMYT1, AGAP13P, CCL15, R3HCC1, PRSS40A, CH17-125A10.1, DYNC2I2, RABL6, RNF126, RP11-638L3.4, SF3A2, OR8B3, FOXA1, PRAMENP, ST3GAL1P1, CD300LG, MON1A, COMMD5, INKA2, MCM2, SAPCD2, MBD1, STK25, RPL5P1, THOP1,
NOTO, BRD7P6, RPGR, STUB1, LYSMD4, NANOGP7, FBF1, C1orf122, OR9G9, RP11-402L1.12, DAPK3, RP11-10D7.5, RP11-56P9.10, TAAR8, ZSWIM7, RP11-434D2.9, REEP4, RP3-359N14.1, PLK1, SALL4P2, GAS2L1, OR4F16, OR4F29, RNASE10, FAM50A,
SAC3D1, MEX3D, UBXN6, NDOR1, NAA80, HYI, REXO1, SSNA1, TMEM250, BOK, CSNK1G2, RP11-56P9.8, RP3-382I10.3, MZT2B, BBLN, LMNB2, KRT18P16, PNPLA2, ABHD17A, RP11-798K23.3, PLA2G7, SIPA1, STX10, HEYL, IFRD2
